determination of digestive tract left/right asymmetry (GO:0071907)
Danio rerio, FishEnrichr library GO Biological Process 2018

Set type: genes annotated to a Gene Ontology biological process

Genes (13):
ikzf5, furina, gpr22a, septin6, prickle1a, rargb, pdx1, nphp4, spaw, hspb7, pitx2, hand2, hspb12
